Organism: Mus musculus
Source: UniBind robust binding sites (part 2 of 2)
Method: ChIP-seq peaks with a well-placed motif match, within 1000 bases of a transcription start site; from most of the collection's experiments

Genes with a site, most supported first, continued:
ENSMUSG00000089397, 1700122C19Rik, Pde6c, Tbc1d12, Hells, Morn4, Loxl4, Pyroxd2, Got1, Bloc1s2, ENSMUSG00000117823, Fbxw4, Oga, Armh3, 4930505N22Rik, Pprc1, Sufu, Arl3, Sfxn2, Taf5, Stn1, 1700054A03Rik, Gm30381, Add3, Gm10197,
ENSMUSG00000097636, Dusp5, Tcf7l2, Dclre1a, Nhlrc2, Ccdc186, Afap1l2, 6720468P15Rik, Gm50285, Emx2, Gm50411, Gm13185, ENSMUSG00000086018, ENSMUSG00000081005, Celf2, ENSMUSG00000095951, ENSMUSG00000025783, Itih5, Gm37520, Pter, Trdmt1, Vim, Hacd1, Slc39a12, Plxdc2,
Gm13330, Skida1, Carlr, Msrb2, Abi1, Acbd5, Hnmt, Il1rn, Pnpla7, Mrpl41, Nrarp, Sapcd2, Paxx, Camsap1, Sec16a, 0610009E02Rik, Mymk, Mir7578, Wdr5, Gm25541, Gm13421, Rapgef1, Zdhhc12, Kyat1, Lrrc8a,
ENSMUSG00000100747, Dolpp1, Mir3089, Ptges, Aif1l, Gm13442, Ptges2, Slc25a25, Cdk9, Mir2861, Mir3960, Garnl3, ENSMUSG00000085463, ENSMUSG00000089596, C230014O12Rik, ENSMUSG00000084908, Psmd5, ENSMUSG00000085599, Stom, Gm35202, Dab2ip, Morn5, Ndufa8, Pdcl, Zbtb6,
Wdr38, ENSMUSG00000085755, Mir5129, Zeb2, Zeb2os, ENSMUSG00000098566, Rnd3, Gm28639, Arl5a, A430018G15Rik, Prpf40a, Gm13574, Cobll1, ENSMUSG00000086881, Scn2a, Csrnp3, Gm13616, Ttc21b, Scn1a, Gm13629, Stk39, Nostrin, Erich2, Erich2os, Dcaf17,
Mettl8, ENSMUSG00000088302, 6430710C18Rik, Wipf1, Lnpk, ENSMUSG00000087205, Evx2, Gm28309, Hoxd10, Hoxd9, Gm28793, Hoxd4, Gm13652, ENSMUSG00000100303, Cerkl, Frzb, Calcrl, ENSMUSG00000097187, Smtnl1, Cnot12, Fnbp4, Slc39a13, Harbi1, Atg13, Ambra1,
ENSMUSG00000087018, Cd82, Prr5l, Slc1a2, Gm13869, Nat10, Caprin1, Cd59a, Cstf3, Qser1, Dnajc24, ENSMUSG00000074981, BB218582, Mettl15, Bdnf, Gm45346, Emc4, Fmn1, ENSMUSG00000085448, Dph6, Gm13972, ENSMUSG00000085222, 3110099E03Rik, Meis2, G630016G05Rik,
ENSMUSG00000086328, ENSMUSG00000103562, ENSMUSG00000086462, ENSMUSG00000099470, Rad51, Vps18, Ino80, Exd1, Chp1, Oip5os1, Tmem87a, Ganc, Wdr76, Mfap1a, Frmd5, Golm2, Gm14019, Bloc1s6, Bloc1s6os, Dut, Galk2, Fgf7, Gabpb1, ENSMUSG00000098024, Trpm7,
Sppl2a, Adra2b, Ttl, ENSMUSG00000087151, Polr1b, F830045P16Rik, Stk35, Ddrgk1, Pank2, Rnf24, Gpcpd1, Chgb, Mkks, Slx4ip, Gm56450, Btbd3, Kif16bos, Gm5535, Snx5, Mgme1, ENSMUSG00000001768, Cfap61, Xrn2, Gzf1, Gm14133,
Zfp120, Pygb, Abhd12, Gins1, Fam110a, H13, ENSMUSG00000079001, Gss, ENSMUSG00000085010, Uqcc1, Gm14224, ENSMUSG00000087445, Mafb, Top1, Lpin3, Gm16751, Srsf6, Oser1, ENSMUSG00000099632, Wfdc5, Snx21, Slc12a5, Elmo2, Gm11460, Zmynd8,
Gm11467, Prex1, Ube2v1, ENSMUSG00000087648, Adnp, ENSMUSG00000080415, Gm26489, Ppdpf, Dnajc5, Uckl1, Gm25879, Polr3k, Gm17308, Gm32496, Mrps28, Fabp12, Lrrcc1, A930001A20Rik, ENSMUSG00000082766, ENSMUSG00000048106, Tnfsf10, Fndc3b, Tmem212, Pld1, ENSMUSG00000109716,
Eif5a2, 1700112D23Rik, Phc3, Actl6a, Ndufb5, Mrpl47, Pex5l, Ttc14, Sox2, ENSMUSG00000105516, Intu, Jade1, ENSMUSG00000103843, D3Ertd751e, Sclt1, Pcdh18, Gm37854, Slc7a11, Noct, 4930577N17Rik, Setd7, 5031434O11Rik, Gm38200, ENSMUSG00000104339, Postn,
Gm43376, Gm26671, Igsf10, Gm38186, Dhx36, Plch1, Tiparp, 4931440P22Rik, ENSMUSG00000103620, Shox2, Rsrc1, Lxn, Rarres1, Iqcj, Iqschfp, Ppm1l, Fnip2, 4930589L23Rik, Ppid, Gask1b, ENSMUSG00000102191, Gm16000, Sfrp2, Trim2, Tmem154,
Fbxw7, Sh3d19, Rps3a1, Gm37933, Gm25039, Lrba, Mab21l2, Gm37855, Prcc, Hdgf, Crabp2, Nes, Smg5, Pmf1, Slc25a44, Lmna, Arhgef2, ENSMUSG00000093390, Mir92b, Kcnn3, Ube2q1, 4632404H12Rik, Hax1, Gm19710, Tpm3,
Rab13, Slc27a3, Npr1, S100a2, ENSMUSG00000105819, Rfx5, Pi4kb, Gabpb2, Gm16740, Cdc42se1, Mllt11, Arnt, Adamtsl4, Mir7014, Ca14, Vps45, Bola1, H2ac21, H2bc21, H2ac20, Gm15444, ENSMUSG00000106431, Gm42743, Gm20628, H2bc18,
ENSMUSG00000095701, Gm43534, Pex11b, Gm42957, Pias3, Acp6, Bcl9, Prkab2, Pde4dip, Igsf3, Lrig2, ENSMUSG00000105659, Tafa3, Cimap3, ENSMUSG00000106093, Lrif1, Kcna3, Slc16a4, Strip1, ENSMUSG00000078604, Gnai3, Atxn7l2, Ntng1, Rnpc3, S1pr1,
Gm9889, Vcam1, Rwdd3, Cnn3, Gm42928, Gm42929, Gm43607, F3, Gm43823, Abca4, Gm43287, Snora24, ENSMUSG00000104960, Gm42974, Gm28543, Pitx2, Gm42628, Egf, Mcub, Gm42663, Col25a1, Ostc, Gm36520, Lef1, Gm23196,
Ints12, Gstcd, ENSMUSG00000106130, Cxxc4, ENSMUSG00000097031, Bdh2, Ube2d3, 4930539J05Rik, Nfkb1, ENSMUSG00000104710, Ppp3ca, Gm567, Gm4861, Dnajb14, Eif4e, Mir1956, Rap1gds1, Unc5c, ENSMUSG00000089737, Bmpr1b, Pdlim5, ENSMUSG00000105923, Gm33651, Gm43616, Znhit6,
Dnai3, Rpf1, Prkacb, Gm37041, ENSMUSG00000105797, Ptgfr, Gm43618, Miga1, St6galnac5, Cryz, Tyw3, Gm43528, Srsf11, Lrrc40, Gm43362, Wls, Chchd7, ENSMUSG00000086233, Asph, ENSMUSG00000092724, Virma, Fsbp, Triqk, Runx1t1, Lrrc69,
Otud6b, Pip4p2, Ripk2, Parail, Faxc, Manea, Bach2os, Rragd, Cnr1, Ndufb6, Ubap1, Sigmar1, Il11ra1, Atosb, ENSMUSG00000096974, Hint2, Slc25a51, Stra6l, Trmo, Tbc1d2, Anks6, Nr4a3, Msantd3, Tmeff1, Abca1,
Rad23b, Gm12511, Frrs1l, ENSMUSG00000085654, Ptpn3, D630039A03Rik, Txn1, Musk, Ecpas, Zkscan16, Ptgr1, Ptbp3, ENSMUSG00000046145, Inip, Alad, Col27a1, Akna, 8030451A03Rik, Gm11217, ENSMUSG00000088367, Megf9, Gm11228, Gm11250, Tle1, Gm25769,
Ptprd, Cer1, Frem1, Ccdc171, Cntln, Rps6, Mllt3, Gm12631, Focad, Klhl9, Gm26566, Mtap, Elavl2, ENSMUSG00000081030, Cyp2j13, ENSMUSG00000085710, Nfia, Tm2d1, ENSMUSG00000088548, Atg4c, Ror1, Cachd1, E130102H24Rik, Leprot, Lepr,
Pde4b, Oma1, Fyb2, Plpp3, ENSMUSG00000083780, Gm12746, Gm12802, Scp2, Gpx7, Zfyve9, Eps15, Gm12830, Stil, Nsun4, Rad54l, C530005A16Rik, Nasp, Akr1a1, Prdx1, Ptch2, ENSMUSG00000095676, Rnf220, Kdm4a, P3h1, AU022252,
Ppt1, Cap1, Mfsd2a, ENSMUSG00000086443, Fhl3, Eva1b, Gm12946, Zmym4, CK137956, ENSMUSG00000077323, Gm28872, Phactr4, Sesn2, Gm12981, Atp5if1, Eya3, Rpa2, Map3k6, Tent5b, Nudc, Arid1a, Gm29942, Stmn1, ENSMUSG00000092812, Mtfr1l,
Clic4, Srrm1, Pnrc2, Fuca1, Gale, Lypla2, Id3, E2f2, Hnrnpr, 1700037C06Rik, Gm13001, Usp48, Ubr4, Kazn, Dhrs3, Gm9768, Acot7, Megf6, Prxl2b, Faap20, Ccnl2, C1qtnf12, Agrn, Cyp51, ENSMUSG00000105864,
Cfap69, Steap1, Sri, Abcb4, Cacna2d1, Sema3c, Magi2, Gm29254, ENSMUSG00000106269, Tomm7, ENSMUSG00000086769, Abcb8, Slc4a2, Abcf2, Rheb, Kmt2c, Dpp6, Mnx1, Selenoi, Cenpa, Agbl5, Preb, Slc5a6, Atraid, Ctbp1,
Uvssa, ENSMUSG00000106896, Rnf4, Tnip2, Rgs12, Acox3, Tada2b, Cfap184, Tbc1d14, D5Ertd579e, Wfs1, Gm20052, Gm42858, Hs3st1, Gm43020, Gm36017, Qdpr, Lap3, Ncapg, 1600023N17Rik, Lcorl, ENSMUSG00000105459, ENSMUSG00000092309, Gm20475, ENSMUSG00000106469,
Adgra3, Gm42460, Ppargc1a, Anapc4, Gm40304, Gm42481, Pgcka1, Gm43837, Klf3, Lias, Rpl9, Gm43772, Apbb2, Uchl1, Uchl1os, Gm43280, ENSMUSG00000107272, Dcun1d4, Gm15981, Gm15985, Pdgfra, Gm42802, Gm42803, ENSMUSG00000072852, ENSMUSG00000087541,
ENSMUSG00000085858, Cenpc1, Uba6, Gm43057, Ugt2a1, Csn3, Mob1b, Mthfd2l, 1700063O14Rik, Rchy1, Thap6, Naaa, Shroom3, Septin11, Gm43173, Cnot6l, Fras1, ENSMUSG00000106263, ENSMUSG00000089809, Enoph1, Lin54, ENSMUSG00000088742, Cops4, ENSMUSG00000087786, Wdfy3,
ENSMUSG00000106492, Hsd17b11, ENSMUSG00000097877, Pkd2, Rps15a-ps5, ENSMUSG00000105531, Gm43592, Mtf2, Dr1, Zfp605, Ankle2, ENSMUSG00000104970, Ep400, Gm15559, Chek2, Hscb, Gm42778, C130026L21Rik, Tfip11, Coro1c, Gm42797, Mmab, Mvk, ENSMUSG00000086302, Pop5,
Dynll1, ENSMUSG00000086368, ENSMUSG00000107353, ENSMUSG00000094377, ENSMUSG00000096243, ENSMUSG00000086849, Ccdc60, Srrm4, Suds3, Pebp1, Wsb2, Spring1, Rnft2, Tbx3, ENSMUSG00000086847, ENSMUSG00000107063, Sdsl, Oas3, Gm43069, Oas1c, Oas1b, Kdm2b, A930024E05Rik, AI480526, Bcl7a,
ENSMUSG00000087336, Gm15751, Zcchc8, Mphosph9, Mtrfr, Ubc, Gm10382, Fzd10os, Fzd10, Psph, Cct6a, Chchd2l2, Asl, Tyw1, Galnt17, Gm42591, Mir7228, Abhd11, Tbl2, Tmem120a, ENSMUSG00000092402, Srrt, Mepce, Zscan21, Ap4m1,
Mcm7, Pdgfa, Get4, Gpr146, Psmg3, Gm26938, Chst12, ENSMUSG00000085540, Fscn1, Ccz1, ENSMUSG00000093856, Dmrt1i, Zkscan5, Rnf6, Gtf3a, Slc46a3, Uspl1, Mm2pr, ENSMUSG00000107271, Gm20488, Gm43150, ENSMUSG00000106674, N4bp2l2, ENSMUSG00000097321, Samd9l,
Vps50, Gm37883, Ppp1r9a, Pon1, Asb4, Gm20619, Gm20617, ENSMUSG00000088118, Glcci1, A430035B10Rik, Phf14, Tspan12, Gm30270, Cped1, Gcc1, Mir129-1, ENSMUSG00000086854, ENSMUSG00000086542, Cep41, Mir29b-1, Mir29a, Gm27019, ENSMUSG00000086922, Lrguk, Akr1b8,
Bpgm, Nup205, Stmp1, Trim24, Ift56, Gm26008, Dennd2a, Braf, Gm38294, Zyx, Gm44284, 2010310C07Rik, Tpk1, Gm43875, Cntnap2, Ezh2, Pdia4, Zfp862-ps, Igf2bp3, Tra2a, Ccdc126, Pals2, Spmip4, Hoxa1, Hotairm1,
ENSMUSG00000098537, ENSMUSG00000098536, ENSMUSG00000098749, ENSMUSG00000099068, Hoxa2, Hoxaas2, 5730596B20Rik, Gm29430, Hoxa4, Hoxa10, ENSMUSG00000086427, ENSMUSG00000098683, ENSMUSG00000098969, ENSMUSG00000099270, ENSMUSG00000102373, Tax1bp1, Gm43966, Creb5, Tril, Gm16499, ENSMUSG00000108060, Mindy4, Lsm5, Avl9, Nt5c3,
BB365896, Tigd2, Gprin3, Ndnf, Gm31520, Mad2l1, Gadd45a, E230016M11Rik, Eif2ak3, Thnsl2, Vamp5, Capg, Lrrtm4, ENSMUSG00000086739, Gm20383, Eva1a, Mogs, Rtkn, Dctn1, Tet3, B230319C09Rik, Cyp26b1, Spr, Tprkb, Nat8f1,
Tgfa, C87436, Anxa4, Rab43, Eefsec, ENSMUSG00000107561, Gm15612, ENSMUSG00000087799, Gm44207, Nup210, ENSMUSG00000107397, Tmem43, Chchd4, ENSMUSG00000045095, Kbtbd8, ENSMUSG00000085413, Tmf1, Gm26748, Gm23234, ENSMUSG00000084157, Ppp4r2, Gm43950, ENSMUSG00000097834, ENSMUSG00000108076, Gm43947,
Gm44436, Cntn4, Gm15631, Setmar, Sumf1, ENSMUSG00000098674, ENSMUSG00000100219, Brpf1, Gm43935, Rpusd3, Creld1, Gm43912, Sec13, Gm44167, Atg7, Or6d14, Rassf4, Ankrd26, Adipor2, Gm44148, A2m, Phc1, Aicda, Slc2a3, Grcc10,
Rnu7, Lrrc23, Mlf2, Gapdh, Cd9, ENSMUSG00000101162, Ntf3, Gm42738, Tspan9, Tead4, ENSMUSG00000107946, Tmem52b, Gm44120, Etv6, ENSMUSG00000107728, Lockd, Lmo3, Kcnj8, Gm31108, Gm43909, Caprin2, Etfbkmt, Leng1, Gm15929, Tsen34,
Mboat7, Leng8, D030047H15Rik, Cdc42ep5, Dnaaf3, Kmt5c, Nat14, Zfp865, Zfp444, Zfp78, Gm44863, Zfp128, Zscan22, 1810019N24Rik, Zbtb45, Trim28, Chmp2a, Ube2m, Mzf1, Tmem160, Slc1a5, Strn4, Gng8, ENSMUSG00000108671, ENSMUSG00000108807,
Mill2, Mypop, Irf2bp1, Six5, Qpctl, Snrpd2, Polr1g, Exoc3l2, Ppp1r37, Zfp180, ENSMUSG00000088354, Zfp428, Irgq, Gm53033, Zfp574, Gsk3a, Megf8, 4732471J01Rik, Hnrnpul1, Egln2, Coq8b, Sertad3, Map3k10, Zfp59, Plekhg2,
Paf1, Med29, Fbxo27, Fbxo17, Hnrnpl, Map4k1, Eif3k, Gm44632, Sipa1l3, Zfp84, Zfp790, Gm26920, Zfp566, Capns1, Gm26810, Rbm42, Uba2, Gpi1, Gm12758, ENSMUSG00000086526, Kctd15, Plekhf1, AW146154, Gm20449, 2610021A01Rik,
Zfp788, Etfb, Etfbl, Zfp175, Klk10, 1700028J19Rik, 2410002F23Rik, Gm28496, Atf5, ENSMUSG00000074141, Nup62, Med25, Cpt1c, Gm15545, Prmt1, Irf3, Bcl2l12, Rcn3, Gm45669, Snord32a, Rpl13a, Mir5121, Sergef, Misfa, Slc6a5,
Gm29296, Gas2, Ube3a, Klf13, Lins1, Mef2a, Gm44668, Synm, Gm45102, Igf1r, A730056A06Rik, Rgma, Chd2, Akap13, AU020206, Mir7-2, Polg, ENSMUSG00000108599, Mir9-3, Pex11a, Wdr93, Anpep, Prc1, Hddc3, Man2a2,
Sec11a, Zfp592, Gm44967, Rps17, 2900076A07Rik, Ramac, Gm20744, Gm44916, A530021J07Rik, ENSMUSG00000108861, Rab38, Fzd4, Prss23, Gm44860, Gm44861, Gm45220, Ccdc89, Tmem126a, Gm44907, Gm45159, Gm45161, Dlg2, Gm45200, Fam181b, ENSMUSG00000054061,
Gm15413, Tsku, Emsy, Wnt11, Gm45187, Uvrag, Gm45185, Gm18943, Gm15635, Slco2b1, ENSMUSG00000108985, Plekhb1, Arhgef17, Arap1, Inppl1, Anapc15, Numa1, Trim12c, Fhip1b, Gm45885, Apbb1, Taf10, Eif3f, Ric3, ENSMUSG00000109107,
Dennd2b, Eif4g2, Mical2, Parva, ENSMUSG00000085945, ENSMUSG00000110207, Spon1, Psma1, Calca, ENSMUSG00000030664, Nucb2, Rps15a, Uqcrc2, Gm45112, Polr3e, Rbbp6, ENSMUSG00000108452, Zkscan2, Gtf3c1, Sbk1, Atxn2l, Eif3c, Gm25579, Ypel3, ENSMUSG00000055323,
Ino80e, Hirip3, Cdipt, Cdiptos, Maz, Mylpf, Tbc1d10b, Prr14, Fbrs, Phkg2, Gm28198, Zfp629, Ctf1, Fbxl19, Stx4a, Gm21974, Vkorc1, Zfp696, Tgfb1i1, Tacc2, 2310057M21Rik, Lhpp, Fam53b, Abraxas2, Ctbp2,
ENSMUSG00000110282, Fgfr2, Edrf1, ENSMUSG00000109598, Ptpre, 9430038I01Rik, Gm45683, Ppp2r2d, Mapk1ip1, ENSMUSG00000098629, Echs1, Ifitm2, Gm45717, Ifitm1, Ptdss2, Syt8, Lsp1, Mrpl23, Gm6471, Gm38095, Nap1l4, Insr, Pnpla6, Evi5l, Map2k7,
Gm49320, Snapc2, Mir7654, Gm44761, Ing1, Ankrd10, Mir7238, Gm45592, Gm33175, Upf3a, Cln8, Angpt2, Nek3, Smim19, Slc20a2, Golga7, Gm45412, ENSMUSG00000110417, ENSMUSG00000110351, Brf2, Rnf122, Tti2, Snord13, Dusp4, Tnks,
ENSMUSG00000054247, Mfhas1, ENSMUSG00000110116, ENSMUSG00000110321, Lonrf1, Dlc1, Sgcz, Mtus1, 2810404M03Rik, Fat1, ENSMUSG00000110409, ENSMUSG00000097491, Fam149a, Sorbs2, Ccdc110, Ufsp2, Cfap96, Cenpu, Gm45607, Casp3, Primpol, Stox2, Ing2, ENSMUSG00000074357, Wwc2,
Hpgd, Sap30, Hmgb2, Gm45360, Galnt7, ENSMUSG00000109930, Clcn3, Sh3rf1, 4930512H18Rik, Gm45516, Tll1, Zfp781a, Homer3, Rex1bd, Uba52, Fkbp8, Kxd1, Unc13a, B3gnt3, Calr3, 1700030K09Rik, Hmgxb4, Ttc29, Slc10a7, Rbmxl1,
Lsm6, Gm27048, Inpp4b, Rnf150, Elmod2, Tecr, Asf1b, Gm10644, Gm26887, Yju2b, Ier2, Gm50464, Farsa, Trir, Tnpo2, Dhps, Zfp791, Gm10637, ENSMUSG00000090778, ENSMUSG00000110216, Gm45332, Gm45909, Nudt21, Ogfod1, Mt2,
Gm45774, Psme3ip1, Rspry1, Ccdc102a, Gm31036, Kifc3, Cnot1, 4930513N10Rik, ENSMUSG00000109997, Gm39234, Cklf, ENSMUSG00000099465, Slc9a5, Enkd1, 4933405L10Rik, Wwp2, Psmd7, Phlpp2, Gm17344, Ddx19a, Glg1, Zfp1, Gabarapl2, Gm16118, Maf,
Gan, Hsbp1, Usp10, ENSMUSG00000092329, Cibar2, Foxf1, ENSMUSG00000097097, Map1lc3b, Zcchc14, Gm27030, Gm37497, Def8, Drc4, ENSMUSG00000110498, Tomm20, Rbm34, Pard3, Nrp1, Mir1903, Gm45746, Kbtbd3, Aasdhppt, Dcun1d5, Dync2h1, Yap1,
Gm45494, Cep57, Fam76b, Sesn3, Endod1, Cwc15, Kdm4d, Mre11a, Ankrd49, Zfp317, Fbxl12, Ubl5, Ppan, S1pr2, Icam4, Tyk2, Carm1, Spc24, Swsap1, Prkcsh, Odad3, Elof1, ENSMUSG00000111856, Zfp809, Bmper,
Glb1l2, Vps26b, Ncapd3, Ntm, Gm47677, Prdm10, 4930517E14Rik, Gm47536, Arhgap32, Gm27201, Gm27240, Hyls1, Pate2, Gm48717, Tmem218, Ccdc15, AW551984, Gramd1b, ENSMUSG00000064791, Gm48710, Mir100hg, ENSMUSG00000111511, Gm48814, Oaf, ENSMUSG00000111283,
Drc12, C2cd2l, Dpagt1, H2ax, ENSMUSG00000105072, Gm48853, Vps11, ENSMUSG00000060380, Gm24166, Arcn1, Pafah1b2, Sik3, Bud13, ENSMUSG00000111236, Gm31816, Nxpe4, Rexo2, Drd2, Ncam1, Bco2, Il18, Layn, Gm47957, Exph5, 4930550C14Rik,
Cul5, Gm16124, Cib2, Ireb2, Hykk, Gm47887, Etfa, Rcn2, Tspan3, Hmg20a, Peak1, Gm47176, Lingo1, Snupn, Sin3a, Neil1, Stra6, Pml, Stoml1, Adpgk, Bbs4, Myo9a, Senp8, Lrrc49, ENSMUSG00000052143,
Tle3, ENSMUSG00000074256, ENSMUSG00000111033, Gm34424, Rplp1, Kif23, Glce, Mir5133, Itga11, Fem1b, Calml4, Gm10653, Dis3l, Ints14, ENSMUSG00000095738, ENSMUSG00000095892, Zfp609, Csnk1g1, Trip4, Ciao2a, Usp3, Aph1b, Lactb, Tpm1, C2cd4b,
Gm28195, Polr2m, Tcf12, ENSMUSG00000098959, Mns1, ENSMUSG00000095555, Nedd4, Unc13c, Wdr72, Bmp5, Hmgcll1, Gm26903, Gm38083, Hcrtr2, 5730403I07Rik, Gclc, C920006O11Rik, Gsta1, Eef1a1, Gm47430, Cdc50a, 4930429F24Rik, Gm48387, Sh3bgrl2, ENSMUSG00000111820,
Tpbg, ENSMUSG00000056031, Zfp949, Ctsh, Pls1, Spsb4, ENSMUSG00000101365, Slc25a36, Cep70, Gm38327, Msl2, ENSMUSG00000099491, Amotl2, Cdv3, Gm29600, Uba5, Acad11, Cpne4, Mrpl3, Gnai2, Inka1, ENSMUSG00000088955, Amigo3, Gpx1, Gm37401,
Lamb2, Qrich1, Ndufaf3, ENSMUSG00000103103, Wdr6, Gm49209, Pfkfb4, Gm38004, Trex1, Ccdc51, Tma7, Plxnb1, Scap, Ptpn23, Kif9, Klhl18, Nbeal2, Rp31-ps19, Mlh1, Epm2aip1, Trim71, D730003K21Rik, Gm33460, Acaa1a, Scn11a,
Gm34425, Ctnnb1, ENSMUSG00000110751, Gm47128, Fyco1, Clcn5, Gripap1, Elk1, Gpc3, Mospd1, Rtl8a, AW822252, Mmgt1, Rbmx, Haus7, Flna, G6pdx, Tbl1x, Tmem47, Arx, Pcyt1b, Pdk3, Fam90a1b, Apoo, Zc4h2,
Heph, Hsf3, Nono, Cited1, Gm14858, Gm5127, 2810403D21Rik, Chm, Tspan6, Gla, Hnrnph2, Tceal1, Zcchc18, Slc25a53, Tmem164, Vcf2, Gm15138, Huwe1, ENSMUSG00000080394, Gm23786, Zrsr2, Mid1

Transcription factor: Pitx1 (paired-like homeodomain transcription factor 1)
